microRNA set: GAGGUGU
Species: Mus musculus
Database: miEAA, miRBase Seed family mature

microRNAs (1):
- mmu-miR-7674-5p
